Leri Weill dyschondrosteosis
Homo sapiens, Enrichr library Rare Diseases GeneRIF Gene Lists

Set type: genes associated with a disease
Resource: https://www.ncbi.nlm.nih.gov/gene/about-generif

Genes (11):
ACAN, CYP26C1, FGFR3, NPPB, NPR2, PITX2, SHOX, SHOX2, SOX3, SOX5, SOX6
